Ferroptosis suppressors, FerrDb: gene and evidence
Organism: Homo sapiens

circ-ITCH: Circ-ITCH in HUVECs recruited TAF15 protein to stabilize Nrf2 mRNA, thus activating the Nrf2 signalling pathway and suppressing ferroptosis [circ-ITCH promotes NRF2, NRF2 inhibits Ferroptosis; validated; PMID 36537855]
SLC1A5: The above results suggested that high expression of SLC1A5 in glioma cells could increase GPX4 expression, thus suppressing intracellular oxidative stress and ferroptosis level [SLC1A5 promotes GPX4, GPX4 inhibits Ferroptosis; validated; PMID 36566214] Collectively, our findings indicated that SLC1A5 may act as a suppressor gene against ferroptosis and can be a potential target for ionizing radiation mediated effects [SLC1A5 inhibits Ferroptosis; validated; PMID 36262284] Inhibition of SLC1A5 or GLS1 promotes ferroptosis in CRPC cells [SLC1A5 inhibits Ferroptosis; validated; PMID 37773303]
PCSK9: The inhibition of PCSK9 led to excessive lipid accumulation and created a void in the defense against oxidative stress, thereby enhancing the vulnerability of cancer cells to ferroptosis [PCSK9 promotes (p62/Keap1/Nrf2), (p62/Keap1/Nrf2) inhibits Ferroptosis; validated; PMID 36611859]
HPX: Hpx mitigates Dox-induced ferroptosis in the heart [HPX inhibits (PTGS2/COX2), (PTGS2/COX2) promotes Ferroptosis; validated; PMID 36563141]
MYC: Ferritin autophagy and ferroptosis detection showed that C-MYC could inhibit ferroptosis through NCOA4-mediated ferritin autophagy, thus reducing ROS and inhibiting mitophagy in ovarian cancer cells [MYC inhibits NCOA4, NCOA4 promotes Ferroptosis; validated; PMID 36552889] Downregulation of c-Myc could facilitate KDM1A knockdown-mediated ferroptosis [MYC inhibits HOMX1, HOMX1  promotes Ferroptosis; validated; PMID 36357457]
CB2R: These results suggested that BCP inhibited macrophage ferroptosis by activating the CB2R [CB2R inhibits Ferroptosis; deduced; PMID 36555694]
HOXA11-AS: HOXA11-AS overexpression decreased ferroptosis, as evidenced by decreases in apoptosis, intracellular and lipid ROS production, and ferroptotic protein expression. HOXA11-AS promoted the migration of injured B4G12 cells [HOXA11-AS inhibits miR-155, miR-155 promotes Ferroptosis; validated; PMID 36628203] HOXA11-AS enhances the expression of SLC3A2 and suppresses ferroptosis in chondrocytes [HOXA11-AS promotes SLC3A2, SLC3A2 inhibits Ferroptosis; validated; PMID 39251054]
IGF2BP3: IGF2BP3 desensitizes ferroptosis and sustains anti-ferroptosis factors [IGF2BP3 inhibits Ferroptosis; validated; PMID 36457846] IGF2BP3 negatively regulates sorafenib-induced ferroptosis in HCC cells [IGF2BP3 promotes NRF2, NRF2 inhibits Ferroptosis; validated; PMID 36030651] IGF2BP3 knockdown induces ferroptosis in glioma cells [IGF2BP3 promotes GPX4, GPX4 inhibits Ferroptosis; validated; PMID 38429265] IGF2BP3 knockdown destabilized GPX4 mRNA, promoting ferroptosis and disrupting trophoblast function [IGF2BP3 promotes GPX4, GPX4 inhibits Ferroptosis; validated; PMID 39054220] Knockdown of IGF2BP3 promotes ferroptosis in LUAD cells [IGF2BP3 promotes TFAP2A, TFAP2A promotes SLC7A11, SLC7A11 promotes GPX4, GPX4 inhibits Ferroptosis; validated; PMID 39026029]
STC1: Stanniocalcin1 knockdown induces ferroptosis and suppresses glycolysis in prostate cancer via the Nrf2 pathway [STC1 promotes NRF2, NRF2 inhibits Ferroptosis; validated; PMID 36591803]
LRRK2: LRRK2 protects immune cells against erastin-induced ferroptosis [LRRK2 inhibits Ferroptosis; validated; PMID 36336242]
PLTP: Knockdown of PLTP increases sensitivity to RSL3-induced ferroptosis [PLTP inhibits Ferroptosis; validated; PMID 36309086]
MIR210: All these data demonstrated that H-exo derived miR-210-3p facilitated the proliferation of myocardial cells in H/R-treated H9C2 cells by suppressing TFR-mediated ferroptosis, which provided new methods to treat H/R-induced myocardial injury [MIR210 inhibits Ferroptosis; validated; PMID 36272206]
HSPA8: Inhibition of HSPA8 by rifampicin contributes to ferroptosis via enhancing autophagy [HSPA8 inhibits Ferroptosis; validated; PMID 36254713] Arginine methylation of HSPA8 by PRMT9 inhibits ferroptosis to accelerate hepatitis B virus-associated hepatocellular carcinoma progression [HSPA8 promotes CD44, CD44 inhibits Ferroptosis; validated; PMID 37715221] Inhibition of HSP70 activates the ferroptosis pathway [HSPA8 promotes HIF-1α, HIF-1α inhibits Ferroptosis; deduced; PMID 37948404]
PCDH7: PCDH7 knockdown potentiates colon cancer cells to chemotherapy via inducing ferroptosis and changes in autophagy through restraining MEK1/2/ERK/c-Fos axis [PCDH7 inhibits (MEK1/2/ERK/c-Fos), (MEK1/2/ERK/c-Fos) promotes Ferroptosis; validated; PMID 35926236]
Circ_0000745: Circ_0000745 knockdown restrained cell cycle progression and glycolysis and triggered cell apoptosis and ferroptosis [Circ_0000745 inhibits miR-494-3p, miR-494-3p inhibits NET1, NET1 inhibits Ferroptosis; validated; PMID 34957935]
PNO1: PNO1 inhibits autophagy-mediated ferroptosis by GSH metabolic reprogramming in hepatocellular carcinoma [PNO1 inhibits Ferroptosis; validated; PMID 36446769] PNO1 silencing induced the ferroptosis of pancreatic cancer cells [PNO1 inhibits Ferroptosis; validated; PMID 37929351]
ARG2: We also show that Arg2 suppresses ferroptosis by activating the Akt/GPX4 signaling pathway, negatively regulating sorafenib-induced cell death in melanoma cells [Arg2 promotes (Akt/GPX4), (Akt/GPX4) inhibits Ferroptosis; validated; PMID 36604146]
RBM24: RBM24 inhibits ferroptosis via modulating SLC7A11 expression [RBM24 promotes SLC7A11, SLC7A11 inhibits Ferroptosis; validated; PMID 36478739]
FTHL17: Ferritin confers protection against iron-mediated neurotoxicity and ferroptosis through iron chelating mechanisms in MPP+-induced MES23.5 dopaminergic cells [FTHL17 inhibits Ferroptosis; deduced; PMID 36395957]
FNDC3B: Deficiency in FNDC3B leads to the inactivation of the AMPK signaling pathway and downregulation of transferrin, resulting in steatosis and ferroptosis [FNDC3B promotes AMPK, AMPK inhibits Ferroptosis; validated; PMID 36336231]
SIRT7: In conclusion, SIRT7 alleviates renal ferroptosis, lipid peroxidation, and partial EMT under hypertensive status by facilitating the KLF15/Nrf2 signaling, thereby mitigating renal fibrosis, injury and dysfunction [SIRT7 promotes (KLF15/Nrf2), (KLF15/Nrf2) inhibits Ferroptosis; validated; PMID 36334846]
NAT10: NAT10 knockdown significantly increased ferroptosis in colon cancer cells [NAT10 promotes FSP1, FSP1 inhibits Ferroptosis; validated; PMID 36209353] Collectively, our findings suggest that NAT10 restrains ferroptosis by stabilizing the SLC7A11 mRNA transcripts in order to avoid oxidative stress that induces oxidation of phospholipids to initiate ferroptosis [NAT10 promotes SLC7A11, SLC7A11 inhibits Ferroptosis; validated; PMID 37237981] m6A-driven NAT10 translation facilitates fatty acid metabolic rewiring to suppress ferroptosis and promote ovarian tumorigenesis through enhancing ACOT7 mRNA acetylation [NAT10 inhibits Ferroptosis; validated; PMID 39390256] Mechanistically, NAT10 promotes proteins of solute carrier family 7 member 11 (SLC7A11) expression through ac4C acetylation, inhibiting sorafenib-induced ferroptosis in NPC cells [NAT10 promotes SLC7A11, SLC7A11 inhibits Ferroptosis; validated; PMID 39038928]
JUND: JUND/linc00976 promotes cholangiocarcinoma progression and metastasis, inhibits ferroptosis by regulating the miR-3202/GPX4 axis [JUND promotes Linc00976, Linc00976 inhibits miR-3202, miR-3202 inhibits GPX4, GPX4 inhibits Ferroptosis; validated; PMID 36400758]
LINC00976: Knockdown of linc00976 significantly repressed proliferation and metastasis and promoted ferroptosis of CCA cells both in vitro and in vivo, whereas linc00976 overexpression exerted the opposite effect [Linc00976 inhibits miR-3202, miR-3202 inhibits GPX4, GPX4 inhibits Ferroptosis; validated; PMID 36400758]
TULP1: Tulp1 deficiency causes early-onset retinal degeneration through affecting ciliogenesis and activating ferroptosis in zebrafish [TULP1 inhibits Ferroptosis; validated; PMID 36396940]
